Organism: Homo sapiens
Source: DISEASES (Jensen lab), knowledge channel; confidence from 1 to 5

Genes annotated directly: confidence 5, MedlinePlus (9):
- CPOX (coproporphyrinogen oxidase)
- ALAS2 (5'-aminolevulinate synthase 2)
- UROD (uroporphyrinogen decarboxylase)
- UROS (uroporphyrinogen III synthase)
- HMBS (hydroxymethylbilane synthase)
- FECH (ferrochelatase)
- HFE (homeostatic iron regulator)
- PPOX (protoporphyrinogen oxidase)
- ALAD (aminolevulinate dehydratase)

Term: ICD10:E802
